# HuR stabilizes mRNA

Organism: Homo sapiens
Source: Harmonizome dataset Reactome Pathways 2014
Set type: pathway

Genes (8):
- PRKCD (protein kinase C delta)
- ELAVL1 (ELAV like RNA binding protein 1)
- ANP32A (acidic nuclear phosphoprotein 32 family member A)
- NUP214 (nucleoporin 214)
- PRKCA (protein kinase C alpha)
- SET (SET nuclear proto-oncogene)
- TNFSF13 (TNF superfamily member 13)
- XPO1 (exportin 1)
